RNA polymerase III assembly
Caenorhabditis elegans, Gene Ontology annotations

The aggregation, arrangement and bonding together of a set of components to form the eukaryotic RNA polymerase III complex.

Identifier: GO:1990115
Synonyms: DNA-directed RNA polymerase III complex assembly; RNA Polymerase III complex assembly
Parent terms: is a protein-containing complex assembly
Aspect: biological process
Evidence codes: IBA biological aspect of ancestor

Genes annotated directly (2):
- F35H10.6 (Spindle and kinetochore-associated protein 2): involved in, IBA
- pfd-5 (putative prefoldin subunit 5): involved in, IBA
